# glomerular mesangial cell development

Organism: Macaca mulatta
Source: Gene Ontology annotations
Aspect: biological process
Evidence codes: IEA electronic annotation

The process whose specific outcome is the progression of a glomerular mesangial cell in the kidney over time, from its formation to the mature structure.

Genes annotated directly (2):
- NOTCH1 (notch receptor 1): involved in, IEA
- ACTA2 (actin alpha 2, smooth muscle): involved in, IEA

Identifier: GO:0072144
Parent terms: is a epithelial cell development; is a mesangial cell development; part of glomerular mesangial cell differentiation
